# DNMTs

Organism: Homo sapiens
Source: LncTarD

Negatively regulated targets (1):
- SNHG12 (small nucleolar RNA host gene 12): Glioblastoma, DNA methylation, chemoresistance(+); PMID 32039732
